Phenotype: corpus allatum
Species: Drosophila melanogaster
Database: FlyBase phenotype annotations (phenotypic class, or the anatomical structure affected)
Description: Neuroendocrine structure that forms part of the ring gland. In the embryo and larva it is found dorsal the aorta, anterior to the brain (Dai and Gilbert, 1991; de Velasco et al., 2004, Nassel and Zandawala, 2020). It migrates posteriorly during metamorphosis (Dai and Gilbert, 1991) and in the adult it is found posterior to the brain, dorsal to the corpus cardiacum (Nassel and Zandawala, 2020). It produces juvenile hormone (Dai and Gilbert, 1991; Hartenstein, 1993; Nassel and Zandawala, 2020).
Identifier: FBbt:00005800
Synonyms: CA
Parent terms: is a neurohemal organ; part of retrocerebral complex
Child terms with annotated genes: embryonic/larval corpus allatum (2); adult corpus allatum (3)

Genes whose perturbation gives this phenotype (1):
- ap (apterous): ap<56f> PMID:28305649; ap<4> PMID:28305649

Further genes annotated to more specific terms (4):
adp, Fas2, l(2)gl, mama
